Gene set: Fetal Development-L2-Spleen-Myeloid Cells
Species: Homo sapiens
Database: Enrichr library Azimuth 2023
Set type: marker genes of a cell type
Resource: https://azimuth.hubmapconsortium.org/

Genes (9):
CD163 CD163L1 CD5L CR1 HBA1 HBA2 MALAT1 TIMD4 VCAM1
